NCIH211 (part 2 of 2)
Homo sapiens, Harmonizome dataset CCLE Cell Line Gene CNV Profiles

Human small cell lung cancer cell line. (BRENDA Tissue and Enzyme Source Ontology, BTO_0004427)

Set type: cell line
Association: gene-cell line associations by copy number variation of gene across cell lines
Measurement: copy number variation by microarray

Low copy number, continued:
OLFML2B, AGPS, TMEM86B, PPP6R1, HSPBP1, BRSK1, PEX19, F11R, OR10J5, APCS, KCTD2, SLC16A5, TAGLN2, JPT1, FCRL6, IGSF9, EFNA1, PTPRH, GON4L, ASH1L-AS1, SHE, UBE2Q1, IGSF8, KCNJ9, SLAMF6,
TDRD10, RAB25, LAMTOR2, CD84, MEX3A, UBQLN4, COPA, LENEP, FLAD1, GBA1, MSTO1, ASH1L, SCGB2A2, ATP5PD, MRPL58, OTOP3, FADS6, SLC38A12, RAB37, YY1AP1, UAP1, ARL14, C3orf80, SCARNA7, IFT80,
MIR15B, TRIM59, MIR16-2, SMC4, B3GALNT1, MIR3919, IL12A, LOC100130691, ZNF784, SSC5D, SBK2, SBK3, ZNF628, NAT14, SHISA7, ISOC2, ZNF865, ZNF524, ZNF579, FIZ1, IL11, KMT5C, COX6B2, GARIN5B, TMEM190,
TMEM150B, ATF6, FCER1A, SNHG28, SLAMF8, NCR1, DPM3, SLC50A1, CD300LB, EPS8L1, PPP1R12C, DNAAF3, SYT5, ADAR, LMNA, SLAMF1, MPZL1, GBA1LP, GPRC5C, CD300A, GPR142, BTBD17, LOC145837, RPLP1, KIF23,
FCAR, CD300LD-AS1, CD300LD, ADRB2, DCAF6, MFAP3, SAP30L, KPNA4, SPTSSB, NMD3, HAND1, MFSD1, MIR3141, DNAI2, CCDC106, EPN1, ZNF581, ZNF580, OTOL1, UBE2S, RPL28, TMEM238, C15orf61, IQCH-AS1, RAB11A,
SKOR1, CALML4, CLN6, FEM1B, RXRG, FKBP9P1, SH3TC2, CD74, TCOF1, RPS14, ARSI, CAMK2A, MYOZ3, HSPA6, RBM22, FCGR2A, TNNI3, VANGL2, KCNN3, SELP, ALDH9A1, AFAP1L1, MIR143, MIR145, IL17B,
ANP32A-IT1, MIR4312, SPESP1, KIF19, C5orf46, LCTL, SPINK14, SPINK7, SPINK6, FAM114A2, CNOT8, FBXO38, HTR4, SLAMF9, MGC16275, RPL38, SNAPC5, IGDCC4, SNORD16, RPL4, SNORD18A, SNORD18C, SNORD18B, SCARNA14, IGDCC3,
TIPIN, PARP16, KIFAP3, MIR4511, U2AF2, DENND4A, SCGB3A2, NLRP9, AAGAB, IQCH, MIR4311, MAP2K5, MRPS17, ZNF713, EWSAT1, GLCE, NLRP4, BASP1-AS1, CDX1, HMGXB3, TIGD6, SLC26A2, PDE6A, SYNPO, DCTN4,
NLRP7, CLPX, CILP, SMIM3, GRPEL2, CSNK1A1, PCYOX1L, ARHGEF37, MGST3, PDCD7, NR2E3, SNORD123, SNHG18, TAS2R1, FAXDC2, SMAD6, LRRC52, GEMIN5, DIS3L, SLC24A1, DPP8, UBAP1L, KBTBD13, SPG21, ANKDD1A,
RASL12, SLC51B, CORO2B, ZNF622, SEPTIN14, NLRP13, POU4F3, BASP1, SLC6A7, KIF4B, MRPL22, NDST1, TNNT1, PBX1, GP6, ADPGK-AS1, LARP6, THAP10, DDR2, SPINK1, PPIB, SNX22, IRGM, ANP32A, MIR629,
TLE3, CCT5, MARCHF6, CMBL, CD300E, SPINK9, PIF1, PLEKHO2, LOC400794, ANKRD33B, MROH9, RNF145, LOC285629, UBLCP1, NOS1AP, SENP8, TTYH2, INTS14, MTFMT, PRDM15, NIPSNAP2, VOPP1, LOC401177, ITGA11, TCERG1,
GPR151, LARS1, RBM27, JAKMIP2, LSM11, THG1L, HCN4, C5orf52, CLINT1, LOC100130744, OTULINL, LINC00593, ZNF300, GPX3, ZNF300P1, HIGD2B, MIR630, GOLGA6B, BBS4, MTRR, FASTKD3, STK32A, CT62, ZWILCH, HACD3,
MIR3125, CARMN, PPP2R2B-IT1, CIAO2A, SNX1, PAQR5, LRRC49, ZBED8, SLU7, MIR3142, PTTG1, C1QTNF2, MIR146A, ADRA1B, FABP6, LOC100506274, ROPN1L, SMIM17, ZNF470, ZNF71, EGFR-AS1, SEC61G, HAVCR1, MIR1272, RBPMS2,
HAVCR2, TIMD4, GARIN3, MED7, HMHB1, CD244, NOS1, LOC285626, PPP1R2B, MYMK, USP3, SLC36A2, NLRP5, YIPF5, MAP2K1, MEGF11, KCTD16, CCDC69, GM2A, PIAS1, NLRP8, JAKMIP2-AS1, CSF1R, PPARGC1B, GALP,
SOX30, PDGFRB, MIR4637, ANKH, CYS1, KLF11, BRD3OS, FAM163B, LCN1, LINC01502, PAEP, OBP2A, LOC400940, TNIP1, NOX5, LCN9, SOHLH1, ADPGK, HEXA-AS1, HEXA, FCN2, FCN1, MIR3689D2, MIR3689D1, MIR3689C,
MIR3689B, MIR3689A, MIR3689F, MIR3689E, SLC6A18, ENTR1, PMPCA, C9orf163, INPP5E, SEC16A, TMEM202, MIR4262, CFAP90, NTSR2, IL12B, GRAMD2A, LOC100506474, TMEM250, GRXCR2, PCLAF, CCNJL, TTC1, UBE2QL1, MED10, LINC01018,
ATPSCKMT, DAP, SLC6A19, RPL7A, CACFD1, ADAMTS13, SURF1, SURF2, SURF4, SURF6, MED22, SNORD36A, SNORD36C, SNORD36B, STKLD1, SNORD24, REXO4, SLC2A6, GTF3C4, TTF1, ZNF835, ZFP28, OBP2B, GBGT1, OAZ2,
TRIB2, SPINK5, CDC14C, ATOX1, MIR663B, NIPAL4, FNDC9, REC114, INSYN1, CD276, LINC01446, SOX11, SLC36A1, TBC1D21, DAPK2, USP3-AS1, FBXL22, LOC401557, UBAC1, MIR4458, GABRA6, C2CD4A, VSTM2A-OT1, VSTM2A, SMAD3,
HPVC1, MIR4636, ZSCAN5B, ZNF787, ZNF444, ZSCAN5A, ODC1, SNORA80B, MIR4261, RRM2, OTULIN, GRHL1, CYRIA, C2CD4B, MYCN, MYCNOS, SILC1, GLT6D1, LINC00570, MIR4457, CLPTM1L, KCNF1, LOC283731, ISLR2, PDIA6,
ISLR, STRA6, CPSF3, ITGB1BP1, IAH1, STOML1, LINC00487, GRASLND, TBL1XR1, PWWP2A, NUDCD2, CCNG1, LINC02145, SRD5A1, TENT4A, GOLGA6A, TRAPPC12, APH1B, PRELID2, LACTB, RNASEH1, ADI1, RNASEH1-DT, ITK, SLC66A3,
DDX31, BARHL1, ZNF582-DT, ZNF583, ZNF667-AS1, ZNF471, RALGDS, MED27, C8G, LCNL1, CLIC3, PTGDS, LCN12, PAXX, DPP7, SPARC, LCN8, LCN15, DIPK1B, SNHG7, LOC100128593, LCN6, SNORA17A, SNORA17B, LCN10,
CCDC183, CCDC183-AS1, TMEM141, GRIA1, ZNF542P, PLPP7, NPTN, SAP30L-AS1, SNORD62B, GABRB2, SNORD62A, PRRC2B, KIDINS220, ID2, UCK1, RNU6ATAC, LOXL1-AS1, POMT1, KCNT1, CAMSAP1, QRFP, NMUR2, SPINK13, POM121L12, PLAC8L1,
ATP6V1C2, DPYSL3, NEO1, MIR4674, CDC20, MED8, MPL, ELOVL1, HYI, LANCL2, MIR4278, AGPAT2, EGFL7, MIR126, ADAMTSL2, VPS13C, RDH13, G3BP1, CD48, E2F6, SLC6A3, LINC01249, MIR4429, CELF6, LPIN1,
PKM, UACA, LOXL1, LOC285627, CSNK1G1, LINC01304, PPP1R26-AS1, ADAM17, TRIP4, HMMR, NSUN2, ZIM2, PEG3-AS1, PEG3, MIMT1, MIR4669, MIR4635, RAB8B, ZMYND19, RPS7, CA12, RPS27L, TPM1, CIMIP5, CFAP77,
FBXW5, AJM1, EDF1, MAMDC4, RABL6, MIR4479, PHPT1, MIR4292, TRAF2, MYT1L-AS1, PMCHL1, SPACA9, SETX, EGFR, LRRC26, MIR3621, ZNF667, GRIN1, GTF3C5, ENTPD2, MAN1B1-DT, LINC02908, FUT7, UAP1L1, NPDC1,
ABCA2, MAN1B1, SAPCD2, SAXO2, CELP, CCDC24, SLC6A9, PXDN, OLFM1, CYFIP2, AIF1L, SCHIP1, FAM219B, MPI, FAM78A, CAMK2B, NUDCD3, LINC01020, DBH, LARP1, MIR628, DPH7, PIGB, IQCJ, SZT2,
POU2F2, RSAD2, CPEB1, MGC15885, MIR190A, IRX1, DNAH5, MIR602, SDHAP3, EHMT1, PARP6, LOC729739, CYP11A1, ABLIM3, PPIA, ANAPC2, RNF208, TMEM203, H2AZ2, NDOR1, CIMIP2A, RNF224, SLC34A3, CYSRT1, STPG3-AS1,
TUBB4B, TPRN, MIR4657, SSNA1, STPG3, NRARP, NELFB, PPP1R26, CMPK2, MAT2B, SLC12A7, EDC3, CYP1A1, CLK3, SEMA7A, LOC100506688, NKD2, SH3RF2, MEX3B, ARRDC1-AS1, ARRDC1, COLEC11, ANKRD30BL, FLJ33534, CHRNA5,
CHRNA3, CHRNB4, NTNG2, IL1RAPL2, GFI1B, ADAMTS7P1, GOLGA6L10, STARD5, TMC3, ATP10B, MIR549A, SCAMP2, CFAP161, COX5A, RPP25, PPCDC, RXRA, MBOAT2, WDR5, DDC-AS1, TSC1, SARDH, RCN2, FIBCD1, MIR4458HG,
GABRA1, TSPAN3, NACC2, POLR2M, PIERCE2, RSL24D1, B4GALT2, RAB27A, PYGO1, MRPL41, PRTG, BRD3, IDH3A, LINC01019, LOC645752, GREB1, ARTN, ZER1, DDX1, SNORA9, SNHG15, PURB, MYO1G, ZMIZ2, NACAD,
EFL1, SNORA5A, SNORA5C, SNORA5B, ADCY1, IGFBP3, IGFBP1, RNY5, SEPTIN7P2, RAMP3, ATP6V0B, PIERCE1, HGF, MRPS2, RNF144A, ARID3B, ROCK2, UBL7, UBL7-DT, SUN3, HUS1, UPP1, C7orf57, DNAJA4, SKIC8,
CRABP1, FOXB1, AURKC, ZNF805, ZNF460, ACSBG1, UCK2, HYKK, MRPL36, LMAN1L, ULK3, CPLX3, MIR4513, CSK, AK8, PSMA4, ZNF749, ZNF17, VN1R1, PKD1L1-AS1, ABO, GOLGA8B, C9orf78, FASTKD4, CEL,
ENTPD8, NSMF, NOXA1, KDM4A-AS1, KDM4A, ADAM19, CEMIP, SCAMP5, NUP214, GABRG2, LINC00597, SGCD, C5orf58, CCPG1, HMG20A, DNAAF4, MIR378E, SNORA53, BCL2A1, ST20-AS1, C15orf40, YWHAQ, RAMAC, ZFAND6, WHAMM,
FSD2, SCARNA15, ZNF280D, GCNT3, TICRR, VWC2, LOC728613, LOC253044, DPH2, ZDHHC12, LOC100506100, SH3GLB2, PKN3, DOLK, SPOUT1, TBC1D13, ENDOG, PHYHD1, LRRC8A, CCDC33, EXOC3-AS1, GNAT3, CCM2, CYP1A2, FCGR3A,
CTSH, MORF4L1, ADAMTS7, ZIM3, ZNF264, DUXA, HSP90AB4P, LINC00525, LINC02902, NDUFS6, ACP1, GLRA1, MIR4277, ICE1, ZNF304, TRAPPC2B, ZNF547, ZNF543, ZNF548, ZNF772, FIGNL1, ZNF582, TMEM18, NTMT1, ASB6,
PTGES, LINC01115, TOR1A, TOR1B, CCDC74A, MIR4754, ZNF497, A1BG-AS1, A1BG, ZNF837, LOC440910, RAB6D, LINC01120, IRX2-DT, RNY4, IL16, SLC9A3-OT1, TLNRD1, MESD, MIR4514, ABHD17C, EXOC3, LINC03124, MIR4456, SLC9A3,
LOC401010, RARS1, FBLL1, MIR103A1, MIR103B1, PANK3, EBF1, LPCAT1, LINC00926, IREB2, ZNF324B, LOC283692, LOC338963, AP3B2, FAM81A, PHF3, DNAAF4-CCPG1, GALNT10, SPDYE7P, SBDSP1, SLC25A3, RASGRF1, ST20, LINC00927, HPCAL1,
LINC00928, ACMSD, CCNT2, CCNT2-AS1, MAP3K19, LOC91450, SH2D7, TBC1D2B, LTC4S, MIR1229, MGAT4B, BNIP2, MAML1, CANX, LINC00963, TBC1D9B, SPDL1, ZNF446, SLC27A5, LINGO1, MIR4313, CIMAP1C, DNM1P35, GNAI1, DYNC2I2,
ZNF416, ZNF134, ZNF530, ZIK1, MAPK9, SPTAN1, NEIL1, MIR631, MAN2C1, ZNF586, ZNF776, C9orf50, GOLGA6D, GOLGA6C, FKBP1AP1, AQP9, COMMD4, SNX33, CSPG4, IMP3, SNUPN, LINC02913, ST3GAL3, SET, IER5L,
ZNF550, ZNF549, KYAT1, NUP188, EXOSC2, ZNF256, HSPA7, FCGR2C, DNLZ, CARD9, MIR3912, USP29, LINC02907, IRX4, ALKAL2, SEMA3C, RAPGEF1, IPO13, NLRP11, RPS5, LOC646862, ZNF584, IRX2, ZSCAN22, SCGB3A1,
SLTM, RFX7, GPR107, NMB, LINC00933, WDR73, SEC11A, ZSCAN2, SCAND2P, ALPK3, PDCD6, LINC01366, AHRR, FOXI1, PNPLA7, LOC283693, MIR4673, UBE2Q2P1, APAF1, IKBIP, MIR218-2, NCS1, MIR184, ANKRD34C, MIR4515,
RAB3GAP1, BNC1, TM6SF1, FAH, HDGFL3, TERT, RHCG, ZNF8, MIR9-3, LOC145783, SQSTM1, MRNIP, GTF2A2, SLC36A3, LOC100272217, TUBA3D, MIR211, CRAT, ZNF324, MIR340, FBXO22-AS1, FBXO22, PRMT2IP, ZNF211, ZNF773, ZSCAN4,
ZNF671, UBE2Q2, PTPN9, ARIH1, STAG3L3, DOLPP1, MIGA2, LOC541473, TMEM50B, PRDM12, FCGR3B, DKFZP434A062, GPSM1, MINDY2, MIR3914-1, MIR3914-2, NPM1, NSUN5P2, CD36, FGF18, LOC283710, LOC646938, KLF13, SH3YL1, TPO,
TMEM196, POLR1F, MIR3146, SOX17, RFPL4A, PRRX2, SPMIP7, ZPBP, ASS1, PTPRF, CDRT15P3, OR2Y1, CNOT6, DAP3, RPS20, SNORD54, MOS, MIR9-3HG, MIR3679, FLT4, CBY3, SBF1P1, TCEA1, NCF1B, GTF2IRD2P1,
LRATD1, SNHG6, SNORD87, IFNGR2, MIR4784, MLXIPL, TBL2, BCL7B, LINC00298, LINC01289, LRRC14B, KCNMB1, ZNF274, ADAMTS16, GUSBP15, LOC100507600, NRG4, MIR2116, CCNB2, NOL10, MTHFS, ST20-MTHFS, NPBWR1, ALKAL1, SNAPC4,
MINAR1, ZNF544, POLG, STAG3L1, TRIM74, TRIM73, CASTOR2, FCGR2B, MTMR10, MZT2A, TLN2, MSTO2P, PTPA, FAN1, RNF130, ZNF154, ZNF551, ZNF587, ZNF552, SIN3A, C19orf18, NSUN5, ZSCAN1, LOC100128398, TRIM50,
FZD9, FKBP6, PKD1L1, C8orf44, VCPIP1, TLX3, MRPL15, LYPLA1, CHCHD7, SDR16C5, LOC285692, TMEM270, CLDN3, CLDN4, ABHD11, BICDL3P, METTL27, VPS37D, RP1, MIR590, LAT2, EIF4H, LIMK1, COPS5, ANXA6,
GTF2IRD1, PSTPIP1, ZNF419, LINC00847, HEIH, TNS3, MGAT1, TMEM68, PLAG1, TGS1, MNS1, NCF1C, TCF24, MYBL1, VXN, PPP1R42, PLEKHG4B, TRIM55, LINC00967, CRH, CXCR4, RRS1-DT, TYRO3P, ETFA, CSPP1,
LINC00968, UBE2V2, PMS2P5, STAG3L2, CYP7A1, MIR128-1, DARS1, MCM6, LCT, LHX3, LCP2, SPATA31J1, LDHAL6B, RLBP1, ABHD2, FANCI, RNF111, TMED3, MIR548AP, SNAI2, PCMTD1, TIPE3, ADAM10, LEO1, FUBP3,
USP20, DDC, MIR4713, AP4E1, DCAF13P3, MIR585, ZBTB45, ZNF587B, USP50, LOC100272216, BPNT2, MIR548F3, ZNF418, MCM4, ZNF606, GTF2H2C, GTF2H2C_2, PTTG3P, TEX9, ONECUT1, ZFP62, BUD23, ELN, MIR4284, DNAJC30,
STX1A, GGH, TTPA, YTHDF3, YY1P2, MACC1-AS1, MACC1, NSUN5P1, MAGI2-AS2, LOC286177, LINC00588, GTF2IRD2B, RCC1L, MIR124-2, MIR124-2HG, MIR1266, GABRP, ADHFE1, RRS1, PDE8A, ATP6V1H, NEDD4, POM121C, PMS2P3, LINC01299,
SPDYE5, UBXN2B, PENK, SDCBP, UBXN4, COBL, COL5A1, IQCJ-SCHIP1, SH3GL3, CLXN, ARPP19, ANXA2, BCL2L10, MYO10, TMOD2, GFPT2, ZNF417, ZNF814, AEN, MIR1179, MIR3529, MIR7-2, PPDPFL, USP8, SPPL2A,
TRPM7, LOC401463, BHLHE22, LINC00251, TOR4A, ZNF135, BAZ1B, NKAIN3, C8orf44-SGK3, SGK3, RUFY1, ABL1, ZNF609, POM121, RFC2, SSC4D, YWHAG, AGBL1-AS1, QSOX2, KLHL25, MIR1276, CDHR2, GPRIN1, RNF44, SNCB,
MIR4281, LOC100507387, LOC729506, EFL1P1, UPK3B, MCMDC2, LINC00299, ARMC1, ZRANB3, DNAJC5B, HNRNPH1, DBN1, GIN1, PFN3, F12, PRR7, DRD1, SFXN1, FAM193B, TMED9, B4GALT7, PDLIM7, DDX41, DOK3, GREM1,
SCG5, NSMAF, TMEM60, PHTF2, PML, GRB10, GOLGA8A, RGS20, CDH18, ZNF329, GTF2H2B, SMA4, WWC1, SERF1A, SERF1B, RPL26L1, LOC100268168, DUSP1, TMOD3, FNBP1, ARHGAP11A, RB1CC1, ZSCAN18, CLIP2, OPRK1,
GABPB1-IT1, HDC, GNB5, LYSMD2, SCG3, DMXL2, GUSBP3, LINC00052, MAGI2-AS3, NTRK3-AS1, GLDN, MRPS11, MRPL46, DET1, ISG20, FBXW11, GALNTL6, NKX2-5, HERC2P10, MFGE8, NCF1, GTF2IRD2, CYP7B1, MDH2, ATOSA,
HSPB1, FAM110C, LAMC3, MIR4634, NHP2, RMND5B, GMCL2, N4BP3, MIR4470, GTF2I, FAM153CP, ASPH, PROP1, ARL10, KIAA1191, HIGD2A, NOP16, FAF2, CLTB, PPIP5K2, MACIR, CPEB4, SDHA, CCDC127, PPM1L,
ZP3, BOD1, LYPD1, DLC1, CCL26, HIP1, MTFR1, PDE7A, GRK6, PRR7-AS1, SLC34A1, MYL10, RANBP17, CIB2, SH2B2, MAPK6, SLC24A5, PEAK1, CTXN2, MYEF2, SMN2, SMN1, SNORA74B, CEP72, STYXL1,
TMEM120A, POR, SNORA14A, RHBDD2, MIR4651, ATP1A4, MIR4712, GABPB1-AS1, LOC100289561, CPLX2, ARMC10, CREBRF, HAPLN3, FGFR4, SEMA3E, LOC100507651, BNIP1, SPOPL, SH3PXD2B, MSX2, CGNL1, KIR3DL2, EID1, SIMC1, EIF4E1B,
MXD3, PRELID1, RAB24, GCNT4, NSG2, C5orf47, NUDT12, SLC27A2, RPL13AP17, LOC285593
